Organism: Xenopus tropicalis
Source: Gene Ontology annotations
Aspect: biological process
Evidence codes: IBA biological aspect of ancestor

Genes annotated directly: involved in, IBA (7):
LOC116407702, oc90, pla2g10, pla2g1b, pla2g1bl, pla2g2d, pla2g2e

Further genes annotated to more specific terms (5):
crls1 pgs1 pla2g6 tafazzin tamm41

GO term: phosphatidylglycerol metabolic process
The chemical reactions and pathways involving phosphatidylglycerols, any of a class of phospholipids in which the phosphatidyl group is esterified to the hydroxyl group of glycerol. They are important constituents of cell membranes.
Identifier: GO:0046471
Synonyms: phosphatidylglycerol metabolism
Parent terms: is a glycerophospholipid metabolic process
Child terms with annotated genes: phosphatidylglycerol biosynthetic process (3); cardiolipin metabolic process (5)
